ATF1 (activating transcription factor 1)
Homo sapiens, ChEA3 tissue library, lymphatic

Content: genes co-expressed with the factor in samples of this tissue

Co-expressed genes (300):
YEATS4, C11orf58, PPIL4, ACTR6, SLU7, ISY1, PPIG, DARS1, DDX50, HNRNPR, SRSF3, PRPF38A, C9orf78, NGDN, ACP1, SAP18, USP1, UTP23, SMARCE1, SFR1, BLOC1S5, ARL14EP, CCDC28A, CSTF3, ABI1,
UBE2D3, ZC3H15, EIF3H, RPF1, HAT1, METTL14, KRCC1, ACTL6A, CWC27, ZNF271P, AHSA1, NCK1, TAF7, ILF2, GPBP1, HNRNPF, HTATSF1, CNBP, POLR1F, PPHLN1, SUMO1, GTF2B, DDX46, GLOD4, GNPDA2,
METAP1, SEPTIN7, MOB4, NRBF2, ZNF184, MAPDA, PHF5A, DNAJC8, NUDCD2, SPAG16, LEO1, GPANK1, ACTR10, HNRNPH2, CGRRF1, TM2D3, PNRC2, MRFAP1L1, PEX2, ATAD1, MATR3, GIN1, ERGIC2, COMMD8, NACA,
PDHB, THUMPD1, PRIM1, MED30, DUSP12, DYNLT3, PJA1, MTF2, ZNHIT3, RCHY1, TMEM126B, DDX18, CNOT8, SELENOF, CEP57, POLR2M, PPIL3, MRPL50, SINHCAF, TTF1, PCMT1, TXNL1, HADHA, TCEAL8, AATF,
RAB8B, ATP6V1G1, PSMD10, FYTTD1, HIRIP3, ATG12, NSA2, CYCS, CWC22, PPP6C, ZNF830, HNRNPK, LYSET, RRP15, TES, PPP2R3C, POLR2B, RPL31, RABL3, VPS4B, SARNP, H3-3A, KANSL2, SUPT4H1, MAPRE1,
PRORP, RP11-849F2.7, FGFR1OP2, SUMO2, ZMYM5, CHCHD7, SPCS2, LSM14A, FIP1L1, TSG101, RAD1, SDAD1, PSMA4, TTC1, PARK7, SSBP1, SAXO6, ANP32E, LSM6, CNOT7, RBM7, DUSP11, NOAZFP, BCLAF1, TVP23B,
SLTM, RPL7, MRPS14, DRG1, VPS72, EBAG9, KBTBD3, ANAPC10, METTL18, DNTTIP2, LDHB, GPR18, DEK, XRCC4, CCNDBP1, TSNAX, PPID, TAF9B, UBLCP1, POLE3, RPL6P25, PET117, SNRPB2, SELENOT, SELENOK,
GMCL1, DENR, NDUFAF7, M6PR, MEA1, TMEM68, TSR2, IDNK, POLR2K, RPA3, ZNF253, CWC25, RAB39B, RPP30, SMC3, SRFBP1, FRG1, ENOPH1, GGPS1, DBR1, KRR1, OLA1, TINF2, SMNDC1, NFYB,
SNW1, ZCRB1, THAP2, ZNF33A, OSTC, CTD-2132N18.3, ZCCHC10, UBXN4, UFM1, IST1, HMGXB4, THG1L, KARS1, WBP4, WDR48, DPY30, SYF2, DR1, NFYA, CACYBPP2, MEAF6, MOAP1, LSM3, TESPA1, MRPL30P1,
SCP2, IRF2, GTF2F2, LIAS, ATG3, ATP5PB, FAM133B, ZMAT2, MRPL9, C9orf85, POLR1D, MAGOHB, RPL7P6, HDHD2, RBM22, LAMTOR3, BCAS2, RP11-346C16.4, CBX3, KYAT3, SHLD3, PPIH, ZNF146, MRPL48, RPL11,
MED10, LZIC, SRP14, CEP20, XRCC6, MED1, RP11-344P13.3, TMEM242, METTL23, CBLL1, EXOSC7, PTMAP8, DYNC1LI1, NUP54, PUS3, YWHAZ, XRCC5, RNF34, PPP1R12A, ARMC8, DNAJC19, MRPL30, SCFD1, RHNO1, HNRNPC,
BEX4, NMI, DDX27, ARMC1, MFF, INIP, RAD21, RPL15P18, CRLF3, THOC2, RPS4X, ETAA1, PDCL3, OCIAD2, NUB1, MORF4L1, COX11, ENY2, C1D, ATXN10, SNRPE, GABARAPL2, RP11-366M4.1, TCEA1, TMA16
